Organism: Homo sapiens
Source: ChEA3 tissue library, brain
Content: genes co-expressed with the factor in samples of this tissue

Co-expressed genes (300):
OR10G8, CTD-2012B7.1, GAPDHP42, C2orf69P2, TRGV9, RP1-200G19.1, ARMH4, ZCCHC8, CTD-2290C23.1, RP11-1174L13.2, CLEC20A, DDIT3, TCN1, SGCG, ZNF77, DUSP12, ACTBP7, HTRA2, CTC-563A5.4, GUSBP6, DAAM1, DGAT1, RP11-182I10.2, ATG13, CICP16,
LZTR1, BRME1, RDH12, PSMC4, PCOTH, FHIP2A, LTV1, NDE1, HOOK2, SH2D3C, CNGB1, CALHM1, ORC1, ZNF625-ZNF20, NLRP5, CTD-3138B18.4, AC009060.1, AC093166.3, HNRNPA1P35, KIF25, SIRT7, FAT3, UNC13B, SYNRG, RNF214,
FBXO45, HNRNPA3P11, APOC4, ZNF48, AC013399.3, SENP3, NOP16, RP11-754I20.3, ABC7-42418200C9.1, TNRC18P2, DDX11L10, DNHD1, ALOX15B, LAMTOR3P2, IZUMO1, HMGN2P28, EZH2P1, MAD2L2, ANKRD49, ULK4P1, RP11-512F24.1, RP11-295P9.13, NPIPB1P, CCNT1, RP11-644F5.10,
RP11-83A24.1, ADSS1, RP11-927P21.5, NUDT3, FEZF2, FAM3C2P, AL023875.1, DHX8, CTC-359D24.3, CD276, SIRT3, AC006026.1, SERPINB11, CHRM5, COX4I1P2, YY1AP1, MIA2, AC145141.1, ANKK1, MTFR2, BNIP3P37, KCNK12, ENSAP2, PIWIL1, SOX15,
FBXL17, CES3, CCDC13, PMCHL2, ABHD14A-ACY1, RFPL3S, PCDH19, KNG1, STOX2, APOC4-APOC2, NXNL1, IL15RA, CLEC4G, TM6SF2, ZNF296, SMG1P5, CLINT1, ZNF154, AC004824.1, AC004824.2, RSPO3, NAIF1, RP11-481K16.2, HERC2P9, CACNA1G,
C20orf96, MTND5P1, PIKFYVE, PCDHB16, LINC01347, AC005176.2, DUSP10, PI4KAP1, RPL41P2, SLC19A4P, DDX46, SEC14L4, PABIR1, TMEM40, IPO4, TMEM106A, AJUBA, IARS2P1, EFCAB12, PATJ, NUP98, CCDC181, PRR34, PLA2G10, DAB1,
NR4A3, SACK1C, TLCD2, DNAJB7, MMP7, UBAC1, CCN5, FUT2BP, PGA3, ACOXL, PHF10, GBP3, GTF2IP12, REEP4, MARCHF6, CYSLTR2, EIF3EP2, TP53BP1, ASGR1, UBXN8, LY9, HLA-E, RP11-483G21.3, LRP2, SCTR,
AK2, CCL28, LDAH, RP11-323I15.2, SLC35E2A, IFT20, C2orf15, ACOX3, DEDD, RP11-231P20.2, RAD51AP1, MAP3K4, HEATR4, MPLKIP, IZUMO2, DESI1, ARF4, ANKRD9, WDR97, ABCF1, SPATA31A7, MRPL51, HNRNPA1P8, FOXL2NB, TOX,
FBXW10, RP11-446E24.4, NEK4, ATP8B3, SAYSD1, TRIM38, CLEC4C, CLDN18, EXOSC8, CEP83, PIN4, SRSF4, OR8S1, HTT, RAB17, PLAUR, RP11-613M10.9, MINAR2, HNRNPA1P50, FRG1JP, ENPP7P8, MSH5, AGAP4, SHCBP1L, ATP5PBP1,
TMEM236, HLA-DMB, PIK3C3, SPATA17, ARHGEF40, ADGRE2, SLC39A5, GARS1, TMEM156, ZNF708, BEND2, ADCY4, TMEM267, TCHP, PIGC, ZNF969P, APCDD1, ZNF746, CIITA, PLCB4, CASP10, RECK, HSP90AA4P, C2CD4C, DUOX2,
SLC25A43, KLHL33, FAM86DP, ANKRA2, POLR2J3, ABCC1, NCF1, SLC25A45, LRRC55, CASP8AP2, HMGN1P10, UGT2B15, SEPTIN8, FZD2, DPF2, PLAT, EIF3B, ENOSF1, BNIPL, FCAR, RP11-369K16.1, ABHD16A, FGD4, RP11-12D5.3, AC087392.1,
OR4A5, MYLIP, PYURF, KIAA0825, MTCO1P25, CTD-2272G21.3, RNPS1, NPIPA3, SLC5A4P1, SRSF12, CCDC200, GRK7, NPAP1P2, SLAIN2, DENND2C, PYHIN1, CYP2B6, TMEM150B, KCNK10, TRIR, PTMAP4, CASP4, TMEM9, C5AR1, GPHRA

Transcription factor: ANHX (anomalous homeobox)
